microRNA: cfa-miR-8895
Species: Canis lupus familiaris
Database: miRDB v6.0
Method: targets predicted by MirTarget, scored from 50 to 100; a score above 80 is most likely real

Predicted targets, score 80 to 90 (26):
PHTF2, PLXDC2, WIPF1, SPATA17, SUB1, PRTFDC1, NFATC2IP, DDI1, RHPN2, XKR7, TMEM182, HLF, YBX1, BLOC1S5, TMEM217, OXR1, ITIH2, CASP7, RBPJ, PWWP3B, TAF2, RANBP3, SOCS2, EPHA6, ASPH,
ITGA6

Predicted targets, score 90 to 100 (11):
- TAF1A (TATA-box binding protein associated factor, RNA polymerase I subunit A)
- ACTRT1 (actin related protein T1)
- TAOK1 (TAO kinase 1)
- SASH1 (SAM and SH3 domain containing 1)
- EGFL8 (EGF like domain multiple 8)
- LPCAT3 (lysophosphatidylcholine acyltransferase 3)
- LRRC8A (leucine rich repeat containing 8 VRAC subunit A)
- PTPN2 (protein tyrosine phosphatase non-receptor type 2)
- EHBP1 (EH domain binding protein 1)
- CCDC47 (coiled-coil domain containing 47)
- MAP3K5 (mitogen-activated protein kinase kinase kinase 5)

Transcript models since retired from RefSeq, score 80 or more (67):
XM_005619191, XM_014110113, XM_846157, XM_005626148, XM_014122827, XM_003638904, XM_860759, XM_005629223, XM_005635020, XM_014121702, XM_005629907, XM_014110134, XM_014121463, XM_014110115, XM_014110116, XM_014121465, XM_535225, XM_005630996, XM_005615309, XM_014110119, XM_843875, XM_014122727, XM_844506, XM_005641629, XM_014122048,
XM_844785, XM_014110653, XM_852470, XM_014118908, XM_014110117, XM_014107476, XM_005629780, XM_014109164, XM_005633766, XM_005626146, XM_005627185, XM_014117559, XM_544038, XM_005627184, XM_014112653, XM_014112651, XM_005641628, XM_014110654, XM_014110114, XM_014119725, XM_005627183, XM_005625264, XM_014121462, XM_005630995, XM_005637602,
XM_014106958, XM_014112652, XM_547269, XM_014107001, XM_014119724, XM_014121459, XM_014110133, XM_014112650, XM_005640027, XM_014111790, XM_846461, XM_014121701, XM_014106568, XM_852262, XM_014106757, XM_014119647, XM_005627182
